microRNA set: GGGGUCC
Species: Homo sapiens
Database: miEAA, miRBase Seed family mature

microRNAs (1):
hsa-miR-615-5p
